# ST073763

Organism: Homo sapiens
Source: DSigDB
Evidence: Therapeutic Target Database

Inhibitor (4):
ELANE, KLKB1, F2, PLAU
